Gene list: H3K9me3 Brain Cingulate Gyrus
Species: Homo sapiens
Database: Enrichr library Epigenomics Roadmap HM ChIP-seq
Set type: genes marked by a histone modification in a cell type, from ChIP-seq
Resource: http://www.roadmapepigenomics.org/

Genes (81):
MIR767, KLF14, CYP2F2P, PRB3, OTP, CTAGE6, ADCY7, OR4B1, ZNF773, SULT1C3, HOXB6, ZNF419, SULT1C4, CSRP3, PRB4, OR9A4, CNBD1, CTAGE4, OR2AT4, HOXD3, DEFB123, PCDHB4, CTAGE9, BIRC8, MIR196B,
OR10H3, GZMB, MIR105-2, FRG1, PCDHB12, CDC27, HOXA5, MSL3B, GZMH, CYP2F1, PCDHB1, CTAGE15, MS4A5, OR4K1, SNURF, PRB1, SEL1L2, PNLIPRP1, SNRPN, DCAF4L1, DEFB119, PLCZ1, CTAGE1, OR10J5, EDA,
IFI44, RIMBP2, PCDHA1, PRH2, CRISP2, PAX9, FTMT, CDR1, CTAGE8, SERPINA9, ARHGAP39, MIA2, DIO3, DCAF4L2, OOEP, OR5M8, OR10H4, OR2L13, PRH1, PRSS38, ZIK1, PRB2, MIR105-1, XIAP, DOCK2,
PCDHB11, DCAF4, MSL3, OR13A1, XCR1, OR52B4
